establishment of blood-retinal barrier (GO:1990963)
Homo sapiens, miEAA, GO Annotations indirect mature

microRNAs (48):
- hsa-miR-106a-5p
- hsa-miR-106b-5p
- hsa-miR-1234-3p
- hsa-miR-125a-3p
- hsa-miR-128-3p
- hsa-miR-150-5p
- hsa-miR-17-5p
- hsa-miR-186-3p
- hsa-miR-18a-3p
- hsa-miR-1913
- hsa-miR-20a-5p
- hsa-miR-20b-5p
- hsa-miR-302a-3p
- hsa-miR-302b-3p
- hsa-miR-302c-3p
- hsa-miR-302d-3p
- hsa-miR-302e
- hsa-miR-324-3p
- hsa-miR-372-3p
- hsa-miR-373-3p
- hsa-miR-3934-5p
- hsa-miR-4252
- hsa-miR-449b-3p
- hsa-miR-4691-3p
- hsa-miR-4707-3p
- hsa-miR-4731-5p
- hsa-miR-4793-3p
- hsa-miR-508-5p
- hsa-miR-5089-5p
- hsa-miR-512-3p
- hsa-miR-5186
- hsa-miR-519d-3p
- hsa-miR-520a-3p
- hsa-miR-520b-3p
- hsa-miR-520c-3p
- hsa-miR-520d-3p
- hsa-miR-520e-3p
- hsa-miR-520g-3p
- hsa-miR-520h
- hsa-miR-526b-3p
- hsa-miR-5589-5p
- hsa-miR-619-5p
- hsa-miR-6506-5p
- hsa-miR-6778-3p
- hsa-miR-7107-5p
- hsa-miR-764
- hsa-miR-7703
- hsa-miR-93-5p
